Organism: Homo sapiens
Source: Gene Ontology annotations
Aspect: biological process
Evidence codes: IBA biological aspect of ancestor; IDA direct assay; IEA electronic annotation; IMP mutant phenotype; ISS sequence or structural similarity; NAS non-traceable author statement

Genes annotated directly (49):
- AMBRA1 (autophagy and beclin 1 regulator 1): involved in, IDA PMID:20921139; IDA PMID:23524951; IMP PMID:25215947; IBA
- AP4M1 (adaptor related protein complex 4 subunit mu 1): involved in, IMP PMID:29180427
- ATG10 (autophagy related 10): involved in, IDA PMID:16963840; IBA
- ATG101 (autophagy related 101): involved in, IDA PMID:19225151; IMP PMID:19597335; IBA; IEA
- ATG12 (autophagy related 12): involved in, IEA; ISS; IBA
- ATG13 (autophagy related 13): acts upstream of or within, IMP PMID:19211835 | involved in, IMP PMID:19211835; IDA PMID:19225151; IEA
- ATG14 (autophagy related 14): involved in, IMP PMID:19270696; IDA PMID:20713597; IBA
- ATG16L1 (autophagy related 16 like 1): involved in, NAS PMID:15620219; IMP PMID:30778222; IEA; IBA
- ATG2A (autophagy related 2A): involved in, IMP PMID:28561066; IBA
- ATG3 (autophagy related 3): involved in, IMP PMID:33446636; ISS; IBA; IEA
- ATG4A (autophagy related 4A cysteine peptidase): involved in, IDA PMID:21177865; IBA
- ATG4B (autophagy related 4B cysteine peptidase): involved in, IDA PMID:21177865; IBA
- ATG4C (autophagy related 4C cysteine peptidase): involved in, IDA PMID:21177865; IBA
- ATG4D (autophagy related 4D cysteine peptidase): involved in, IDA PMID:21177865; IBA
- ATG5 (autophagy related 5): involved in, IDA PMID:23202584; ISS; IBA; IEA
- ATG7 (autophagy related 7): involved in, IMP PMID:22170151; IBA; IEA
- ATG9A (autophagy related 9A): acts upstream of or within, IMP PMID:15755735; IMP PMID:22456507 | involved in, IMP PMID:29180427; IDA PMID:29437695; IDA PMID:32513819; IDA PMID:33468622
- ATG9B (autophagy related 9B): acts upstream of or within, IDA PMID:15755735
- ATP2A2 (ATPase sarcoplasmic/endoplasmic reticulum Ca2+ transporting 2): involved in, IDA PMID:28890335; IBA
- BAG3 (BAG cochaperone 3): involved in, IEA
- BECN1 (beclin 1): involved in, IDA PMID:25891078; ISS; IBA; IEA
- ELAPOR1 (endosome-lysosome associated apoptosis and autophagy regulator 1): involved in, IMP PMID:21072319; IBA
- EMC6 (ER membrane protein complex subunit 6): involved in, IMP PMID:23182941; IBA
- GABARAPL2 (GABA type A receptor associated protein like 2): involved in, IDA PMID:23209295; IBA
- IRGM (immunity related GTPase M): involved in, IMP (occurs in macrophage) PMID:16888103; IBA
- MAP1LC3A (microtubule associated protein 1 light chain 3 alpha): involved in, IMP PMID:24290141; ISS; IBA; IEA
- MAP1LC3B (microtubule associated protein 1 light chain 3 beta): involved in, IDA PMID:21873635; IDA PMID:37943659; IBA; IEA
- MAP1LC3B2 (microtubule associated protein 1 light chain 3 beta 2): involved in, IBA; IEA
- PACS2 (phosphofurin acidic cluster sorting protein 2): acts upstream of or within, IDA PMID:23455425
- PIK3C3 (phosphatidylinositol 3-kinase catalytic subunit type 3): involved in, IDA PMID:33637724; IBA; IEA
- RAB1A (RAB1A, member RAS oncogene family): involved in, IMP PMID:22939626; IBA
- RAB23 (RAB23, member RAS oncogene family): involved in, IMP PMID:22452336; IBA
- RAB33B (RAB33B, member RAS oncogene family): involved in, IBA; IEA
- RAB7A (RAB7A, member RAS oncogene family): involved in, IMP PMID:19956673
- RB1CC1 (RB1 inducible coiled-coil 1): involved in, IDA PMID:19225151; IDA PMID:23392225; IDA PMID:28890335; IEA; 1 more
- RUFY4 (RUN and FYVE domain containing 4): involved in, IDA PMID:26416964; IBA
- STING1 (stimulator of interferon response cGAMP interactor 1): involved in, IDA PMID:30568238; IDA PMID:30842662; IDA PMID:37535724; IBA; 1 more
- STX12 (syntaxin 12): involved in, IMP PMID:24095276; IBA
- TMEM41B (transmembrane protein 41B): involved in, IMP PMID:30093494; IMP PMID:30126924; IMP PMID:30933966; IBA
- TP53INP2 (tumor protein p53 inducible nuclear protein 2): involved in, IDA PMID:19056683; IBA
- TRAF6 (TNF receptor associated factor 6): involved in, IDA PMID:23524951
- TRIM32 (tripartite motif containing 32): involved in, IDA (part of cellular response to stress) PMID:37943659
- UBQLN1 (ubiquilin 1): involved in, IMP PMID:20529957; IBA
- ULK1 (unc-51 like autophagy activating kinase 1): involved in, IDA PMID:19225151; IDA PMID:28890335; IBA
- VMP1 (vacuole membrane protein 1): involved in, IDA PMID:28890335; IMP PMID:30093494; IMP PMID:30933966; IBA
- WDR45 (WD repeat domain 45): involved in, IMP PMID:28561066
- WDR45B (WD repeat domain 45B): involved in, IMP PMID:28561066
- WIPI1 (WD repeat domain, phosphoinositide interacting 1): involved in, IMP PMID:28561066
- WIPI2 (WD repeat domain, phosphoinositide interacting 2): involved in, IMP PMID:20505359; IMP PMID:28561066; IDA PMID:28890335

Genes annotated directly: involved in, IBA (16):
- ATG2B (autophagy related 2B)
- BECN2 (beclin 2)
- GABARAP (GABA type A receptor-associated protein)
- GABARAPL1 (GABA type A receptor associated protein like 1)
- GABARAPL3 (GABA type A receptor associated protein like 3 (pseudogene))
- MAP1LC3C (microtubule associated protein 1 light chain 3 gamma)
- RAB19 (RAB19, member RAS oncogene family)
- RAB1B (RAB1B, member RAS oncogene family)
- RAB1C (RAB1C, member RAS oncogene family (pseudogene))
- RAB33A (RAB33A, member RAS oncogene family)
- RAB43 (RAB43, member RAS oncogene family)
- TCIRG1 (T cell immune regulator 1, ATPase H+ transporting V0 subunit a3)
- TP53INP1 (tumor protein p53 inducible nuclear protein 1)
- UBQLN2 (ubiquilin 2)
- ULK2 (unc-51 like autophagy activating kinase 2)
- ULK3 (unc-51 like kinase 3)

Shown not to apply (1):
- ATG16L2 (autophagy related 16 like 2): involved in, ISS

Complexes and other annotated entities (1):
- ULK1-ATG13-RB1CC1-ATG101 autophagy initiation complex: involved in, IDA PMID:19225151

Further genes annotated to more specific terms (12):
- LRBA (LPS responsive beige-like anchor protein)
- RETREG3 (reticulophagy regulator family member 3)
- RETREG1 (reticulophagy regulator 1)
- TOM1 (target of myb1 membrane trafficking protein)
- IRGQ (immunity related GTPase Q)
- STBD1 (starch binding domain 1)
- STX17 (syntaxin 17)
- ARFIP2 (ARF interacting protein 2)
- RETREG2 (reticulophagy regulator family member 2)
- MFN2 (mitofusin 2)
- SMURF1 (SMAD specific E3 ubiquitin protein ligase 1)
- BNIP3 (BCL2 interacting protein 3)

GO term: autophagosome assembly
The formation of a double membrane-bounded structure, the autophagosome, that occurs when a specialized membrane sac, called the isolation membrane, starts to enclose a portion of the cytoplasm.
Identifier: GO:0000045
Synonyms: autophagic vacuole assembly; autophagosome biosynthesis; autophagosome formation
Parent terms: is a organelle assembly; is a autophagosome organization
Child terms with annotated genes: protein localization to phagophore assembly site (16); engulfment of target by autophagosome (1); protein lipidation involved in autophagosome assembly (2); substrate localization to autophagosome (8)
